Organism: Homo sapiens
Source: miEAA, miRWalk Pathways mature

microRNAs (211):
hsa-miR-483-5p, hsa-miR-633, hsa-miR-23b-3p, hsa-miR-92b-3p, hsa-miR-34b-5p, hsa-miR-197-3p, hsa-mir-31, hsa-miR-10a-5p, hsa-let-7c, hsa-miR-19b-1-5p, hsa-miR-30a-5p, hsa-miR-15b-5p, hsa-miR-181d-5p, hsa-miR-22-3p, hsa-miR-133a-3p, hsa-miR-221-3p, hsa-miR-18a-5p, hsa-miR-17-5p, hsa-miR-26a-5p, hsa-miR-214-3p, hsa-miR-34a-5p, hsa-miR-10b-5p, hsa-miR-191-5p, hsa-miR-376a-3p, hsa-miR-375-3p,
hsa-miR-135a-5p, hsa-miR-376a-5p, hsa-miR-612, hsa-miR-203a-3p, hsa-miR-93-5p, hsa-miR-149-5p, hsa-miR-148b-3p, hsa-miR-196a-5p, hsa-miR-181c-5p, hsa-miR-125a-5p, hsa-miR-25-3p, hsa-miR-195-5p, hsa-miR-326, hsa-miR-142-3p, hsa-miR-378a-3p, hsa-miR-335-5p, hsa-miR-425-5p, hsa-miR-1303, hsa-miR-146b-5p, hsa-miR-24-3p, hsa-miR-222-3p, hsa-miR-29c-3p, hsa-miR-302c-3p, hsa-let-7d-5p, hsa-miR-29b-3p,
hsa-miR-204-5p, hsa-miR-519d-3p, hsa-miR-17-3p, hsa-let-7b-5p, hsa-miR-590-5p, hsa-miR-193b-3p, hsa-miR-9-5p, hsa-miR-483-3p, hsa-miR-34c-5p, hsa-miR-296-3p, hsa-miR-139-5p, hsa-miR-148a-3p, hsa-miR-155-5p, hsa-miR-1285-3p, hsa-miR-744-5p, hsa-miR-210-3p, hsa-miR-124-3p, hsa-miR-194-5p, hsa-miR-302b-3p, hsa-miR-708-5p, hsa-miR-128-3p, hsa-miR-372-3p, hsa-miR-133b, hsa-miR-376c-3p, hsa-miR-140-5p,
hsa-miR-196b-5p, hsa-miR-145-5p, hsa-miR-19a-3p, hsa-miR-140-3p, hsa-miR-215-5p, hsa-miR-449b-5p, hsa-let-7e-5p, hsa-miR-30c-5p, hsa-miR-877-5p, hsa-miR-30d-5p, hsa-let-7c-5p, hsa-miR-497-5p, hsa-miR-449a, hsa-miR-542-5p, hsa-miR-96-5p, hsa-miR-374b-5p, hsa-miR-200b-3p, hsa-miR-138-5p, hsa-miR-520b-3p, hsa-miR-18a-3p, hsa-miR-320b, hsa-miR-100-5p, hsa-miR-429, hsa-miR-940, hsa-miR-877-3p,
hsa-miR-412-3p, hsa-miR-340-5p, hsa-miR-338-3p, hsa-miR-93-3p, hsa-miR-652-3p, hsa-miR-380-5p, hsa-miR-615-3p, hsa-miR-186-5p, hsa-miR-769-5p, hsa-miR-153-3p, hsa-miR-181b-5p, hsa-miR-454-3p, hsa-miR-92a-3p, hsa-miR-7-5p, hsa-miR-101-3p, hsa-miR-484, hsa-miR-766-3p, hsa-miR-150-5p, hsa-miR-320a-3p, hsa-miR-622, hsa-miR-182-5p, hsa-miR-130a-3p, hsa-miR-324-3p, hsa-let-7b, hsa-miR-29a-3p,
hsa-let-7a-5p, hsa-miR-152-3p, hsa-miR-532-3p, hsa-miR-331-3p, hsa-miR-1226-3p, hsa-miR-376b-3p, hsa-miR-608, hsa-miR-146a-5p, hsa-miR-27b-3p, hsa-miR-16-5p, hsa-miR-301b-3p, hsa-miR-324-5p, hsa-miR-1301-3p, hsa-miR-19b-3p, hsa-miR-630, hsa-miR-605-5p, hsa-miR-1296-5p, hsa-let-7f-5p, hsa-miR-181a-5p, hsa-miR-27a-3p, hsa-miR-26b-5p, hsa-miR-33a-5p, hsa-miR-449c-5p, hsa-miR-361-5p, hsa-miR-503-5p,
hsa-miR-16-1-3p, hsa-miR-200a-3p, hsa-miR-1-3p, hsa-miR-15a-5p, hsa-miR-485-5p, hsa-miR-136-5p, hsa-miR-223-3p, hsa-miR-141-3p, hsa-miR-149-3p, hsa-miR-32-5p, hsa-miR-185-5p, hsa-miR-122-5p, hsa-miR-21-5p, hsa-miR-130b-3p, hsa-miR-346, hsa-miR-184, hsa-miR-365a-3p, hsa-miR-542-3p, hsa-miR-99a-5p, hsa-miR-106b-5p, hsa-miR-20a-5p, hsa-miR-224-5p, hsa-miR-504-5p, hsa-miR-28-5p, hsa-miR-200c-3p,
hsa-miR-147a, hsa-miR-433-3p, hsa-miR-421, hsa-miR-320c, hsa-miR-30c-2-3p, hsa-miR-206, hsa-let-7g-5p, hsa-miR-424-5p, hsa-miR-34b-3p, hsa-miR-98-5p, hsa-miR-383-5p, hsa-miR-451a, hsa-miR-562, hsa-miR-330-5p, hsa-miR-423-3p, hsa-miR-24-2-5p, hsa-miR-302d-3p, hsa-miR-103a-3p, hsa-miR-345-5p, hsa-miR-301a-3p, hsa-miR-217-5p, hsa-miR-31-5p, hsa-miR-378a-5p, hsa-miR-192-5p, hsa-miR-342-3p,
hsa-miR-143-3p, hsa-miR-125b-5p, hsa-miR-135b-5p, hsa-miR-296-5p, hsa-miR-769-3p, hsa-miR-423-5p, hsa-miR-183-5p, hsa-miR-126-3p, hsa-miR-199a-3p, hsa-miR-199a-5p, hsa-miR-302a-3p

microRNA set: hsa05210 Colorectal cancer
